Disease: nuclear type mitochondrial complex I deficiency 28
Species: Homo sapiens
Database: Rat Genome Database disease ontology annotations
Description: A nuclear type mitochondrial complex I deficiency that has material basis in homozygous or compound heterozygous mutation in the NDUFA13 gene on chromosome 19p13.11.
Identifier: DOID:0112095
Synonyms: MC1DN28
Parent terms: is a autosomal recessive disease; is a nuclear type mitochondrial complex I deficiency
Evidence codes: IAGP association of genotype and phenotype

Genes annotated directly (1):
- NDUFA13 (NADH:ubiquinone oxidoreductase subunit A13): IAGP from OMIM; IAGP from ClinVar PMID:25741868
